Organism: Homo sapiens
Source: Alliance of Genome Resources disease annotations
Evidence codes: IAGP association of genotype and phenotype

Associated genes (1):
- ADAT3 (adenosine deaminase tRNA specific 3): implicated, IAGP

Disease: neurodevelopmental disorder with brain abnormalities, poor growth, and dysmorphic facies
An autosomal recessive intellectual developmental disorder that is characterized by global developmental delay with delayed walking, impaired intellectual development, and speech delay apparent from infancy or early childhood and that has material basis in homozygous mutation in the ADAT3 gene on chromosome 19p13.
Identifier: DOID:0081099
Synonyms: ADAT3-RELATED CONDITION; INTELLECTUAL DISABILITY-STRABISMUS SYNDROME; Mental Retardation, Autosomal Recessive 36; MRT36
Parent terms: is a autosomal recessive intellectual developmental disorder
